Organism: Danio rerio
Source: FishEnrichr library Phenotype GeneRIF Predicted zscore
Set type: genes predicted for the term from their co-expression with genes already linked to it

Genes (42):
pth4, dpysl2b, hsp70.3, zic1, sox9a, otx2b, lgals2a, nkx6-2, emx3, zic2a, her12, tnr, nrarpb, appa, fgf5, dbx1b, sim1a, kcnip3b, ccndx, bhlha15, draxina, cyp21a2, notum2, vat1, nr2e1,
lmo4b, tnni1a, gja2, neurog1, pdx1, aicda, pou3f2b, prdm12b, nes, ghsra, ascl1b, pax3b, tnnt3a, gdnfa, lmx1bb, dla, ripply1

Gene set: type B pancreatic cell differentiation
